Set: anchored component of presynaptic membrane
Species: Homo sapiens
Database: Harmonizome dataset SynGO Synaptic Gene Annotations
Set type: biological term
Association: gene-biological terms associations from curated gene annotations
Measurement: association by literature curation

Genes (10):
- CNTN1 (contactin 1)
- LSAMP (limbic system associated membrane protein)
- GPC4 (glypican 4)
- SNAP25 (synaptosome associated protein 25)
- MARCKSL1 (MARCKS like 1)
- RGS7BP (regulator of G protein signaling 7 binding protein)
- RAC1 (Rac family small GTPase 1)
- CNTN5 (contactin 5)
- MARCKS (myristoylated alanine rich protein kinase C substrate)
- CNTN6 (contactin 6)
